indirubin-3-monoxime
Homo sapiens, Probes & Drugs

Targets (53):
- CCNB2 (cyclin B2): biochemical pActivity 7.75; cellular pActivity 6.75
- RECQL (RecQ like helicase): biochemical pActivity 4.5
- CDK9 (cyclin dependent kinase 9): biochemical pActivity 5.62
- PHKA2 (phosphorylase kinase regulatory subunit alpha 2): biochemical pActivity 4.7
- THPO (thrombopoietin): biochemical pActivity 6.0
- FFP: biochemical pActivity 5.3
- MEN1 (menin 1): biochemical pActivity 5.28
- CDK1 (cyclin dependent kinase 1): biochemical pActivity 6.75
- CCNB1 (cyclin B1): biochemical pActivity 7.75; cellular pActivity 6.75
- RORC (RAR related orphan receptor C): biochemical pActivity 4.75
- TP53 (tumor protein p53): biochemical pActivity 4.6
- PFMRK: biochemical pActivity 4.52
- MAPK1 (mitogen-activated protein kinase 1): biochemical pActivity 4.8
- MTOR (mechanistic target of rapamycin kinase): cellular pActivity 5.48
- NPC1 (NPC intracellular cholesterol transporter 1): biochemical pActivity 5.34
- GSK3B (glycogen synthase kinase 3 beta): biochemical pActivity 7.66
- PKM (pyruvate kinase M1/2): biochemical pActivity 4.9
- CYP2C19 (cytochrome P450 family 2 subfamily C member 19): biochemical pActivity 4.4
- CHRM1 (cholinergic receptor muscarinic 1): biochemical pActivity 6.95
- CDK5 (cyclin dependent kinase 5): biochemical pActivity 7.0
- LMNA (lamin A/C): biochemical pActivity 5.05
- CCNT1 (cyclin T1): biochemical pActivity 5.62
- CDK5R1 (cyclin dependent kinase 5 regulatory subunit 1): biochemical pActivity 7.0
- AURKA (aurora kinase A): biochemical pActivity 5.4
- MAPT (microtubule associated protein tau): biochemical pActivity 5.22
- CDK2 (cyclin dependent kinase 2): biochemical pActivity 6.16
- ALDH1A1 (aldehyde dehydrogenase 1 family member A1): biochemical pActivity 4.75
- AURKC (aurora kinase C): biochemical pActivity 6.52
- HIF1A (hypoxia inducible factor 1 subunit alpha): biochemical pActivity 4.6
- RAB9A (RAB9A, member RAS oncogene family): biochemical pActivity 5.4
- CYP3A4 (cytochrome P450 family 3 subfamily A member 4): biochemical pActivity 5.1
- NFKB1 (nuclear factor kappa B subunit 1): biochemical pActivity 5.45
- NFO: biochemical pActivity 4.95
- GMNN (geminin DNA replication inhibitor): biochemical pActivity 5.2
- CYP2C9 (cytochrome P450 family 2 subfamily C member 9): biochemical pActivity 4.4
- CYP2D6 (cytochrome P450 family 2 subfamily D member 6 (gene/pseudogene)): biochemical pActivity 4.5
- HTT (huntingtin): biochemical pActivity 6.02
- AURKB (aurora kinase B): biochemical pActivity 5.64
- FLT3 (fms related receptor tyrosine kinase 3): biochemical pActivity 7.48
- CYP1A2 (cytochrome P450 family 1 subfamily A member 2): biochemical pActivity 7.5
- KMT2A (lysine methyltransferase 2A): biochemical pActivity 5.28
- ALOX15 (arachidonate 15-lipoxygenase): biochemical pActivity 5.9
- SMN1 (survival of motor neuron 1, telomeric): biochemical pActivity 4.88
- FTL (ferritin light chain): biochemical pActivity 4.6
- CCNB3 (cyclin B3): biochemical pActivity 7.75; cellular pActivity 6.75
- BLM (BLM RecQ like helicase): biochemical pActivity 4.4
- PMP22 (peripheral myelin protein 22): biochemical pActivity 4.42
- GSK3A (glycogen synthase kinase 3 alpha): biochemical pActivity 7.66
- CCNE1 (cyclin E1): biochemical pActivity 6.16
- TSHR (thyroid stimulating hormone receptor): biochemical pActivity 4.95
- ALOX5 (arachidonate 5-lipoxygenase): biochemical pActivity 4.96
- USP2 (ubiquitin specific peptidase 2): biochemical pActivity 4.6
- LEF: biochemical pActivity 5.05
